JARID2 (Homo sapiens): relations recorded in curated interaction databases

JARID2 interacts with ADGRG2 (HPRD) [PMID 15174051]; ADRA1B (HPRD) [PMID 15174051]; AEBP2 (IntAct/DIP/BioGRID) [PMID 20075857, 24981860, 26186194, 27705803, 28514442, 29348366 and 1 more]; AGA (HPRD) [PMID 15174051]; AHSG (HPRD) [PMID 15174051]; ALB (IntAct/BioGRID/HPRD) [PMID 15174051]; AMPD3 (HPRD) [PMID 15174051]; AP1M1 (HPRD) [PMID 15174051]; AP4E1 (HPRD) [PMID 15174051]; APOA1 (HPRD) [PMID 15174051]; APOA2 (HPRD) [PMID 15174051]; APOA4 (HPRD) [PMID 15174051]; APOC1 (HPRD) [PMID 15174051]; APOC2 (HPRD) [PMID 15174051]; APOC3 (HPRD) [PMID 15174051]; APOE (HPRD) [PMID 15174051]; ARHGEF19 (BIND) [PMID 15542826]; ATM (HPRD) [PMID 15174051]; ATP1B1 (BIND) [PMID 15542826]; BBC3 (HPRD) [PMID 15174051]; BGLAP (BIND) [PMID 15542826]; BIRC3 (BioGRID) [PMID 30948266]; BRD2 (IntAct/BioGRID) [PMID 27705803]; BRINP2 (BIND) [PMID 15542826]; C1orf35 (BIND) [PMID 15542826].
JARID2 interacts with CABLES1 (HPRD) [PMID 15174051]; CAMTA1 (HPRD) [PMID 15174051]; CCT5 (IntAct/BioGRID) [PMID 27705803]; CDC20 (BIND) [PMID 15542826]; CDC45 (HPRD) [PMID 15174051]; CDCP1 (HPRD) [PMID 15174051]; CEP44 (HPRD) [PMID 15174051]; CFB (HPRD) [PMID 15174051]; CFD (HPRD) [PMID 15174051]; CFH (HPRD) [PMID 15174051]; CHKB (HPRD) [PMID 15174051]; CLCA2 (HPRD) [PMID 15174051]; CNOT1 (HPRD) [PMID 15174051]; COP1 (BIND) [PMID 15542826]; CRB1 (HPRD) [PMID 15174051]; CROT (HPRD) [PMID 15174051]; CSRP1 (BIND) [PMID 15542826]; CST3 (HPRD) [PMID 15174051]; CTSL (HPRD) [PMID 15174051]; CUL4B (IntAct) [PMID 23238014]; CYP4A11 (BIND) [PMID 15542826]; DCD (HPRD) [PMID 15174051]; DDB1 (IntAct) [PMID 23238014]; DDB2 (BioGRID) [PMID 28035050]; DERL1 (HPRD) [PMID 15174051].
JARID2 interacts with DGKG (HPRD) [PMID 15174051]; DICER1 (HPRD) [PMID 15174051]; DMD (HPRD) [PMID 15174051]; DNALI1 (BIND) [PMID 15542826]; E2F2 (BIND) [PMID 15542826]; EBNA1BP2 (BIND) [PMID 15542826]; EED (IntAct/DIP/BioGRID) [PMID 20075857, 24981860, 26496610, 27705803, 29348366]; EHMT1 (BioGRID) [PMID 19010785]; EHMT2 (BioGRID) [PMID 19010785]; ELAVL1 (BioGRID) [PMID 19322201]; EPOP (BioGRID) [PMID 24981860]; ESR1 (IntAct/BioGRID) [PMID 31527615]; EZH1 (IntAct/DIP/BioGRID) [PMID 20075857, 24981860, 27705803, 33961781]; EZH2 (IntAct/DIP/BioGRID) [PMID 20075857, 20123894, 24457600, 24981860, 26496610, 27634302 and 6 more]; F2 (HPRD) [PMID 15174051]; F7 (HPRD) [PMID 15174051]; FAAH (BIND) [PMID 15542826]; FASLG (BIND) [PMID 15542826]; FGA (HPRD) [PMID 15174051]; FN1 (HPRD) [PMID 15174051]; GABBR1 (HPRD) [PMID 15174051]; GARIN5B (HPRD) [PMID 15174051]; GATA4 (BIND/BioGRID/HPRD) [PMID 15542826, 22215809]; GCN1 (HPRD) [PMID 15174051]; GFAP (HPRD) [PMID 15174051].
JARID2 interacts with GJC2 (HPRD) [PMID 15174051]; GRAP2 (HPRD) [PMID 15174051]; GSN (HPRD) [PMID 15174051]; H2AC20 (BIND) [PMID 15542826]; H2AC25 (BIND) [PMID 15542826]; HDAC2 (IntAct/DIP/BioGRID) [PMID 20075857]; HP (HPRD) [PMID 15174051]; HPX (HPRD) [PMID 15174051]; HSD17B7 (BIND) [PMID 15542826]; IGDCC4 (HPRD) [PMID 15174051]; IGHG1 (HPRD) [PMID 15174051]; IGKC (HPRD) [PMID 15174051]; ITGA2 (HPRD) [PMID 15174051]; ITGB3BP (BIND) [PMID 15542826]; ITGB5 (HPRD) [PMID 15174051]; ITIH1 (HPRD) [PMID 15174051]; JUN (BIND) [PMID 15542826]; KCNAB2 (BIND) [PMID 15542826]; KCNMA1 (HPRD) [PMID 15174051]; KLK3 (HPRD) [PMID 15174051]; KRT1 (HPRD) [PMID 15174051]; KRT10 (HPRD) [PMID 15174051]; KRT13 (HPRD) [PMID 15174051]; KRT14 (HPRD) [PMID 15174051]; KRT16 (HPRD) [PMID 15174051].
JARID2 interacts with KRT5 (HPRD) [PMID 15174051]; KRT6A (HPRD) [PMID 15174051]; KRT6B (HPRD) [PMID 15174051]; KRT9 (HPRD) [PMID 15174051]; LAT (HPRD) [PMID 15174051]; LCOR (BioGRID) [PMID 24981860]; LDB3 (HPRD) [PMID 15174051]; LGALS8 (BIND) [PMID 15542826]; LHX4 (BIND) [PMID 15542826]; MAN1A2 (BIND) [PMID 15542826]; MAX (BIND) [PMID 12808131]; MCL1 (BIND) [PMID 15542826]; MIA2 (HPRD) [PMID 15174051]; MTF2 (IntAct/BioGRID) [PMID 20123894, 24981860, 27705803]; MYC (BIND) [PMID 12808131]; MYL4 (HPRD) [PMID 15174051]; NANOG (BioGRID) [PMID 26687479]; NCOA3 (HPRD) [PMID 15174051]; NEDD4L (BioGRID) [PMID 24831004]; NKX2-5 (BIND/BioGRID/HPRD) [PMID 15542826]; NLRC4 (HPRD) [PMID 15174051]; NPHS1 (HPRD) [PMID 15174051]; NR5A2 (BIND) [PMID 15542826]; OBSL1 (HPRD) [PMID 15174051]; OR2T6 (HPRD) [PMID 15174051].
JARID2 interacts with OR3A2 (HPRD) [PMID 15174051]; OR8D2 (HPRD) [PMID 15174051]; PALB2 (HPRD) [PMID 15174051]; PARP1 (BIND) [PMID 15542826]; PCDH1 (HPRD) [PMID 15174051]; PCED1B (HPRD) [PMID 15174051]; PDE4B (HPRD) [PMID 15174051]; PDZRN4 (HPRD) [PMID 15174051]; PEG3 (HPRD) [PMID 15174051]; PEX19 (BIND) [PMID 15542826]; PF4V1 (HPRD) [PMID 15174051]; PHF1 (BioGRID) [PMID 24981860]; PHF19 (BioGRID) [PMID 24981860]; PI4KB (BIND) [PMID 15542826]; PINK1 (BIND) [PMID 15542826]; PIP5K1A (BIND) [PMID 15542826]; PLA2G4F (HPRD) [PMID 15174051]; PLAG1 (HPRD) [PMID 15174051]; PLPP3 (BIND) [PMID 15542826]; POGZ (BIND) [PMID 15542826]; POLR2H (IntAct/BioGRID) [PMID 27705803]; POU5F1 (BioGRID) [PMID 26687479]; POU6F2 (HPRD) [PMID 15174051]; PPBP (HPRD) [PMID 15174051]; PRG4 (HPRD) [PMID 15174051].
JARID2 interacts with PRSS3 (HPRD) [PMID 15174051]; PSEN2 (BIND) [PMID 15542826]; PSMB4 (BIND) [PMID 15542826]; PSMD4 (BIND) [PMID 15542826]; PTGS2 (BIND) [PMID 15542826]; QTRT2 (HPRD) [PMID 15174051]; RAD54L (BIND) [PMID 15542826]; RANBP2 (HPRD) [PMID 15174051]; RANBP3 (HPRD) [PMID 15174051]; RBBP4 (IntAct/DIP/BioGRID) [PMID 20075857, 27705803, 29348366, 33961781]; RBBP7 (IntAct/DIP/BioGRID) [PMID 20075857, 27705803]; RESF1 (HPRD) [PMID 15174051]; REST (BioGRID) [PMID 27976729]; RFX5 (BIND) [PMID 15542826]; RGS4 (BIND) [PMID 15542826]; RLF (HPRD) [PMID 15174051]; RYR2 (HPRD) [PMID 15174051]; S100A4 (BIND) [PMID 15542826]; SACS (HPRD) [PMID 15174051]; SAMD13 (BIND) [PMID 15542826]; SCAF1 (HPRD) [PMID 15174051]; SCN5A (HPRD) [PMID 15174051]; SEC61B (HPRD) [PMID 15174051]; SELENBP1 (BIND) [PMID 15542826]; SEMA6C (HPRD) [PMID 15174051].
JARID2 interacts with SERPING1 (HPRD) [PMID 15174051]; SETDB1 (BioGRID) [PMID 22110129]; SETX (HPRD) [PMID 15174051]; SGO2 (HPRD) [PMID 15174051]; SH3BP5 (HPRD) [PMID 15174051]; SHC1 (BIND) [PMID 15542826]; SLA2 (HPRD) [PMID 15174051]; SLAIN2 (IntAct/BioGRID) [PMID 26496610]; SLC1A5 (HPRD) [PMID 15174051]; SLC25A13 (HPRD) [PMID 15174051]; SLC2A5 (BIND) [PMID 15542826]; SLC9A8 (HPRD) [PMID 15174051]; SNX27 (BIND) [PMID 15542826]; SORBS3 (HPRD) [PMID 15174051]; SPAST (HPRD) [PMID 15174051]; SPATA31A7 (HPRD) [PMID 15174051]; SPRR1A (BIND) [PMID 15542826]; ST13 (HPRD) [PMID 15174051]; SUZ12 (IntAct/DIP/BioGRID) [PMID 20075857, 20123894, 24457600, 24981860, 27634302, 27705803 and 3 more]; TAF1 (BIND) [PMID 12808131]; THRAP3 (HPRD) [PMID 15174051]; TIAM1 (HPRD) [PMID 15174051]; TLN2 (HPRD) [PMID 15174051]; TMEM115 (HPRD) [PMID 15174051]; TNFSF18 (BIND) [PMID 15542826].
JARID2 interacts with TP53BP2 (BIND) [PMID 15542826]; TRAF5 (BIND) [PMID 15542826]; TRAPPC11 (HPRD) [PMID 15174051]; TRIM58 (BIND) [PMID 15542826]; TSC22D1 (HPRD) [PMID 15174051]; TTN (HPRD) [PMID 15174051]; TTPAL (HPRD) [PMID 15174051]; TTR (HPRD) [PMID 15174051]; TUBA1C (IntAct/BioGRID) [PMID 27705803]; TUFT1 (BIND) [PMID 15542826]; VIRMA (BioGRID) [PMID 29507755]; VPS72 (BIND) [PMID 15542826]; VRK3 (BioGRID) [PMID 28927264]; XPR1 (BIND) [PMID 15542826]; ZNF232 (HPRD) [PMID 15174051]; ZNF292 (HPRD) [PMID 15174051]; ZNF687 (BIND) [PMID 15542826].
JARID2 is in a complex with AEBP2 (IntAct) [PMID 14681455, 27121947, 29348366, 33514705, 34680880]; EED (IntAct) [PMID 14681455, 27121947, 29348366, 33514705, 34680880]; EZH1 (IntAct) [PMID 14681455, 33514705, 34680880]; EZH2 (IntAct) [PMID 14681455, 27121947, 29348366, 33514705, 34680880]; RBBP4 (IntAct) [PMID 14681455, 27121947, 29348366, 33514705, 34680880]; RBBP7 (IntAct) [PMID 14681455, 29348366, 33514705, 34680880]; SUZ12 (IntAct) [PMID 14681455, 27121947, 29348366, 33514705, 34680880].